# Alcoholism

Organism: Rattus norvegicus
Source: miEAA, KEGG mature

microRNAs (15):
rno-miR-181d-3p, rno-miR-134-5p, rno-miR-206-3p, rno-miR-139-5p, rno-miR-1-3p, rno-miR-10b-5p, rno-miR-376b-5p, rno-miR-30e-5p, rno-miR-19b-3p, rno-let-7d-5p, rno-miR-124-3p, rno-let-7a-5p, rno-miR-181a-5p, rno-miR-290, rno-miR-132-3p
